Keratoglobus
Homo sapiens, Human Phenotype Ontology gene annotations

Limbus-to-limbus corneal thinning, often greatest in the periphery, with globular protrusion of the cornea.

Identifier: HP:0001119
Parent terms: is a Ocular anterior segment dysgenesis; is a Decreased corneal thickness; is a Increased corneal curvature

Genes with this phenotype in their diseases (4):
- PRDM5 (PR/SET domain 5): brittle cornea syndrome 2 (OMIM:614170, 4/8); Brittle cornea syndrome (ORPHA:90354, frequent)
- SLC2A10 (solute carrier family 2 member 10): Arterial tortuosity syndrome (ORPHA:3342, occasional)
- ZNF469 (zinc finger protein 469): Brittle cornea syndrome (ORPHA:90354, frequent); brittle cornea syndrome 1 (OMIM:229200)
- PIEZO2 (piezo type mechanosensitive ion channel component 2): arthrogryposis- oculomotor limitation-electroretinal anomalies syndrome (OMIM:108145)

Genes in whose patients this phenotype was looked for and not seen (1):
- EMILIN1 (elastin microfibril interfacer 1): arterial tortuosity-bone fragility syndrome (OMIM:620908, 0/4)
